Organism: Homo sapiens
Source: Harmonizome dataset COMPARTMENTS Text-mining Protein Localization Evidence Scores
Set type: cellular component
Association: protein-cellular component associations from automated text-mining of biomedical literature
Measurement: association by text-mining

Genes (133):
- TTN (titin)
- MYOM2 (myomesin 2)
- OBSCN (obscurin, cytoskeletal calmodulin and titin-interacting RhoGEF)
- MYOM1 (myomesin 1)
- MYBPC2 (myosin binding protein C2)
- MYBPC3 (myosin binding protein C3)
- NEB (nebulin)
- CKM (creatine kinase, M-type)
- TRIM55 (tripartite motif containing 55)
- TRIM54 (tripartite motif containing 54)
- CAPN3 (calpain 3)
- TRIM63 (tripartite motif containing 63)
- MYBPH (myosin binding protein H)
- OBSL1 (obscurin like cytoskeletal adaptor 1)
- ANK1 (ankyrin 1)
- TPM1 (tropomyosin 1)
- MYOM3 (myomesin 3)
- NRAP (nebulin related anchoring protein)
- FN1 (fibronectin 1)
- LRRC39 (leucine rich repeat containing 39)
- ENO3 (enolase 3)
- KCTD6 (potassium channel tetramerization domain containing 6)
- UNC45B (unc-45 myosin chaperone B)
- SPTB (spectrin beta, erythrocytic)
- BAG2 (BAG cochaperone 2)
- ANK2 (ankyrin 2)
- TNNT2 (troponin T2, cardiac type)
- DMD (dystrophin)
- TCAP (titin-cap)
- AK1 (adenylate kinase 1)
- VCL (vinculin)
- GMEB1 (glucocorticoid modulatory element binding protein 1)
- USP13 (ubiquitin specific peptidase 13)
- FHL2 (four and a half LIM domains 2)
- TBL3 (transducin beta like 3)
- ANKRD2 (ankyrin repeat domain 2)
- MYOZ1 (myozenin 1)
- BAG1 (BAG cochaperone 1)
- MEX3D (mex-3 RNA binding family member D)
- FEN1 (flap structure-specific endonuclease 1)
- FLNC (filamin C)
- TBL2 (transducin beta like 2)
- MYBPC1 (myosin binding protein C1)
- ARHGEF3 (Rho guanine nucleotide exchange factor 3)
- ZC3H13 (zinc finger CCCH-type containing 13)
- MYL6B (myosin light chain 6B)
- MB (myoglobin)
- MYOT (myotilin)
- FERMT2 (FERM domain containing kindlin 2)
- CMYA5 (cardiomyopathy associated 5)
- CAND2 (cullin associated and neddylation dissociated 2 (putative))
- GSN (gelsolin)
- MYH13 (myosin heavy chain 13)
- NBR1 (NBR1 autophagy cargo receptor)
- PXT1 (peroxisomal testis enriched protein 1)
- YIPF2 (Yip1 domain family member 2)
- AMPD3 (adenosine monophosphate deaminase 3)
- PARVA (parvin alpha)
- EMP3 (epithelial membrane protein 3 (MAM blood group))
- ZRANB2 (zinc finger RANBP2-type containing 2)
- MYO18B (myosin XVIIIB)
- MYL1 (myosin light chain 1)
- TMOD1 (tropomodulin 1)
- GMDS (GDP-mannose 4,6-dehydratase)
- PROK2 (prokineticin 2)
- SMYD1 (SET and MYND domain containing 1)
- DPF2 (double PHD fingers 2)
- COPG1 (coat protein complex I subunit gamma 1)
- XIRP1 (xin actin binding repeat containing 1)
- AMPD1 (adenosine monophosphate deaminase 1)
- MYLK (myosin light chain kinase)
- AMPD2 (adenosine monophosphate deaminase 2)
- MYL3 (myosin light chain 3)
- KIFBP (kinesin family binding protein)
- TMBIM4 (transmembrane BAX inhibitor motif containing 4)
- CCT2 (chaperonin containing TCP1 subunit 2)
- NUAK1 (NUAK family kinase 1)
- NUAK2 (NUAK family kinase 2)
- COMT (catechol-O-methyltransferase)
- PYGB (glycogen phosphorylase B)
- PYGL (glycogen phosphorylase L)
- PYGM (glycogen phosphorylase, muscle associated)
- ZFPM1 (zinc finger protein, FOG family member 1)
- CKMT2 (creatine kinase, mitochondrial 2)
- XIRP2 (xin actin binding repeat containing 2)
- DAG1 (dystroglycan 1)
- MEI1 (meiotic double-stranded break formation protein 1)
- TMOD3 (tropomodulin 3)
- ZYX (zyxin)
- MYH6 (myosin heavy chain 6)
- MYO18A (myosin XVIIIA)
- ACTN2 (actinin alpha 2)
- SYNPO2 (synaptopodin 2)
- PTER (phosphotriesterase related)
- RIPK4 (receptor interacting serine/threonine kinase 4)
- DNAH8 (dynein axonemal heavy chain 8)
- TNNI3 (troponin I3, cardiac type)
- VPREB1 (V-set pre-B cell surrogate light chain 1)
- KHDRBS3 (KH RNA binding domain containing, signal transduction associated 3)
- MGAM (maltase-glucoamylase)
- RBBP9 (RB binding protein 9, serine hydrolase)
- MYL12B (myosin light chain 12B)
- SGCA (sarcoglycan alpha)
- PMP2 (peripheral myelin protein 2)
- UBE2V2 (ubiquitin conjugating enzyme E2 V2)
- CRYAB (crystallin alpha B)
- PDE3A (phosphodiesterase 3A)
- BBOX1 (gamma-butyrobetaine hydroxylase 1)
- FHL1 (four and a half LIM domains 1)
- LDB3 (LIM domain binding 3)
- ANK3 (ankyrin 3)
- SCG3 (secretogranin III)
- ACD (ACD shelterin complex subunit and telomerase recruitment factor)
- MYL6 (myosin light chain 6)
- PREB (prolactin regulatory element binding)
- SHC2 (SHC adaptor protein 2)
- MYOD1 (myogenic differentiation 1)
- SIGLEC10 (sialic acid binding Ig like lectin 10)
- PFKM (phosphofructokinase, muscle)
- LSS (lanosterol synthase)
- GNS (glucosamine (N-acetyl)-6-sulfatase)
- CA3 (carbonic anhydrase 3)
- FANCB (FA complementation group B)
- DPEP1 (dipeptidase 1)
- AGL (amylo-alpha-1,6-glucosidase and 4-alpha-glucanotransferase)
- CD47 (CD47 molecule)
- TRIP6 (thyroid hormone receptor interactor 6)
- DNAJB6 (DnaJ heat shock protein family (Hsp40) member B6)
- RHOA (ras homolog family member A)
- GRB10 (growth factor receptor bound protein 10)
- SHB (SH2 domain containing adaptor protein B)
- NKX2-5 (NK2 homeobox 5)
- EP400 (E1A binding protein p400)

Gene set: a band
The dark-staining region of a sarcomere, in which myosin thick filaments are present; the center is traversed by the paler H zone, which in turn contains the M line. (Gene Ontology, GO_0031672)
